Organism: Homo sapiens
Source: Enrichr library UK Biobank GWAS v1
Set type: genes mapped to variants associated with a trait
Resource: https://www.ukbiobank.ac.uk/tag/gwas/

Genes (446):
ABCF1, ACKR2, ACTRT3, ACVR1C, ADRB2, AGR3, AKAP13, AKR1C4, ALDOA, ALOX15, ALPK2, ANAPC1, ANKRD33B, ANKRD36, ANKS1A, APBB1IP, ARHGAP26, ARHGAP45, ARID5A, ARL17B, ARMC12, ASB2, ATG14, ATG5, ATM,
ATP5MC1, ATXN2, AUH, BACH2, BAK1, BAMBI, BATF, BAZ1A, BCL2, BCL2A1, BCL2L11, BCL3, BEND3, BLK, BLTP1, BNC2, BPTF, BRD3, BRD7, BSN, BTG1, BTN2A1, BTN2A2, C12orf76, C3orf18,
C4B, CARD11, CARINH, CARMIL2, CASR, CBFB, CCDC18, CCL24, CCM2, CCND2, CCR3, CD200, CD200R1L, CD226, CD247, CD28, CD5, CD69, CDC16, CDC20B, CDC42SE2, CDC7, CDK6, CEBPD, CEBPE,
CELF2, CFAP299, CHD1, CHD7, CHST13, CHSY3, CKB, CLC, CLEC16A, CLPTM1L, CMIP, CNR2, COG6, COL11A2, COLEC10, COPG1, COQ8B, CPS1, CRACDL, CRHR1, CRTC3, CSF2, CSF3R, CTAG1A, CUL2,
CUX2, CXCL2, CXCR4, CYP51A1, D2HGDH, DARS1, DCAF4, DCPS, DDX6, DEFB136, DENND3, DLEU1, DNAH3, DNAH7, DNAJC5B, DOCK3, DOK2, DR1, DUSP22, DYRK1A, ELAC1, ELMO1, ELOB, EMSY, ENOX1,
ENSA, ENTPD3, EOMES, EPX, ERBB3, ERI1, ETS1, EXO1, EXOC2, EYS, FADS1, FAHD2A, FAHD2B, FAM182B, FAM43A, FAM53B, FANCL, FAP, FAS, FASLG, FBXW7, FKBP5, FNIP1, FOSL1, FOXK2,
FOXO1, FOXP1, FPR3, FRG1BP, GAGE10, GATA1, GATA3, GFI1B, GGT5, GKAP1, GLB1, GOLPH3L, GPAT2, GPX4, GREM2, GRM2, GSDMC, H1-5, H2BC11, H2BC13, HBS1L, HDLBP, HECTD4, HHEX, HINT1,
HIVEP3, HLA-A, HLA-B, HLA-DQA1, HLA-DQB1, HLX, HSPA4, ICOSLG, ID2, IER3, IFITM3, IGF2R, IKBKE-AS1, IKZF1, IKZF2, IKZF3, IL21, IL2RA, IL2RB, IL33, IL33R, IL4R, IL5RA, IL6, IL7R,
IL9, INPP5B, INPP5D, IP6K3, IRAK2, IRF5, IRF8, ITGB3, ITGB8, ITK, ITPKB, JAK1, JAK2, JAZF1, JMJD1C, JUND, KANSL1, KCNB2, KCNE4, KCNJ2, KDM4C, KDM6B, KIF27, KIRREL3, KLF12,
KLF2, KLLN, KPNA2, KPNA7, KRTAP13-1, LARP4B, LCP2, LIN7C, LINC01565, LINC01619, LINC02912, LMAN2, LMO4, LMO7DN, LPAR1, LPP, LRRC37A2, LRRD1, LTBR, LYST, MAF, MAN2A1, MAP4K4, MAX, MECP2,
MICB, MLXIPL, MOV10L1, MPP3, MSI2, MSRA, MTF2, MTHFS, MUC2, N4BP1, NAA60, NAP1L4, NCK2, NDFIP1, NDUFA11, NDUFAF1, NDUFAF6, NFATC2, NFE2, NFKBIA, NID1, NLRC5, NOTCH2, NR4A3, NRAP,
NRIP1, NSF, NSMCE2, NUP205, OGFOD2, OLIG1, OR12D2, OR2H2, OTULINL, P2RX3, P2RY14, PATZ1, PCDH7, PFKFB4, PHB1, PHC1, PHC2, PHF24, PIGX, PIK3CD, PIK3CD-AS1, PITPNM2, PLB1, PLCL2, PLEKHM1,
PLXNC1, POLI, POLR3H, POU2AF1, PPARA, PPARG, PRG3, PRKAR2A, PRSS33, PTEN, PTK2B, PTPN1, PTPN11, PTPRC, QRICH1, RABEP1, RAD50, RAPGEF6, RARB, RBBP8, RBM15B, RBX1, RCOR1, RERE, RESF1,
RFT1, RFX6, RIC1, RIN3, RNF39, RORA, RPH3A, RPL6, RPN1, RPUSD4, RUNX1, RUNX3, S1PR1, S1PR4, SATB1, SCAND3, SCD5, SDK1, SEC61A1, SELL, SEMA3F, SENP7, SERPINB7, SF3B5, SHANK3,
SHARPIN, SIGLEC5, SIK3, SIRAL1, SKOR1, SLA, SLAMF1, SLC25A17, SLC39A8, SLC7A10, SLC7A11, SLC7A8, SLFN12L, SMAD3, SMARCA1, SMARCE1, SMIM30, SMTNL2, SNX16, SP140, SPATA31F1, SPI1, SPIDR, SPPL2C, SPRED2,
SPRYD7, SPTLC2, ST20-MTHFS, ST3GAL6, ST6GAL1, STAT6, STK17B, SUOX, SYMPK, TBC1D12, TBX21, TCF7, TEF, TERT, TET3, TLCD3B, TLE3, TMCC1, TMEM131, TMEM232, TMEM258, TNFAIP3, TNFRSF10C, TNFRSF11B, TNFRSF14,
TNFRSF8, TNFRSF9, TNFSF11, TNFSF4, TNFSF8, TNIP1, TOX2, TRAF1, TRERF1, TRIM43, TSLIG3C, TSLP, TTC6, UBAC2, UBASH3A, UBE2V2, UQCC5, USB1, USP3, VEGFB, WAC, WDR36, WNT3, XBP1, XKR6,
YDJC, YWHAG, ZBTB10, ZBTB11, ZBTB12, ZBTB39, ZC3H12D, ZC3HAV1, ZEB2, ZFP90, ZFPM1, ZNF281, ZNF282, ZNF292, ZNF365, ZNF391, ZNF398, ZNF436, ZNF512, ZNF568, ZNF594

Set: Eosinophill percentage 30210 raw
